Phenotype: decreased podocyte motility
Species: Mus musculus
Database: Mouse Genome Informatics, Mammalian Phenotype annotations of single-gene genotypes
Description: reduced ability of podocyte foot processes (FPs) to retract or elongate and hence move quickly along the glomerular basement membrane (GBM)
Identifier: MP:0011867
Synonyms: podocyte hypomotility; reduced podocyte motility
Parent terms: is a decreased cell migration; is a abnormal podocyte motility

Genes whose perturbation gives this phenotype (1):
- Myo9a (myosin IXa): Myo9a<em1Atuf>/Myo9a<+> PMID:33412162
